# NEDD8 transferase activity

Organism: Bos taurus
Source: Gene Ontology annotations
Aspect: molecular function
Evidence codes: IBA biological aspect of ancestor; IEA electronic annotation; ISS sequence or structural similarity

Catalysis of the transfer of NEDD8 from one protein to another via the reaction X-NEDD8 + Y = Y-NEDD8 + X, where both X-NEDD8 and Y-NEDD8 are covalent linkages.

Genes annotated directly (6):
- DCUN1D3 (defective in cullin neddylation 1 domain containing 3): enables, IBA
- DCUN1D5 (defective in cullin neddylation 1 domain containing 5): enables, IBA; IEA
- UBE2F (ubiquitin conjugating enzyme E2 F (putative)): enables, IBA; IEA
- DCUN1D1 (defective in cullin neddylation 1 domain containing 1): enables, IBA
- DCUN1D2 (defective in cullin neddylation 1 domain containing 2): enables, IBA
- UBE2M (ubiquitin conjugating enzyme E2 M): enables, ISS; IBA

Further genes annotated to more specific terms (3):
- MDM2 (MDM2 proto-oncogene)
- RBX1 (ring-box 1)
- RNF7 (ring finger protein 7)

Identifier: GO:0019788
Parent terms: is a ubiquitin-like protein transferase activity
Child terms with annotated genes: NEDD8 conjugating enzyme activity (2); NEDD8 ligase activity (3)
